Disease: Broad ribs
Species: Homo sapiens
Database: DisGeNET, all sources
UMLS: C1848654
Class: Finding

Score 0.1 to 0.3 (18):
ARSB ATP7A SERPINH1 COL11A1 COL11A2 FBN1 KCNJ8 SMAD4 WNT7A PTDSS1 ABCC9 SETBP1 SOST XYLT1 GNPTAB ADAMTS10 NEK9 AMER1
